GTP biosynthetic process
Danio rerio, FishEnrichr library Phenotype GeneRIF

Set type: genes linked to the term through PubMed papers that mention both

Genes (10):
cc2d2a, cdh2, dre-mir-722, gnb1a, itga8, kctd13, pcdh15a, rab8a, rac2, srgap2
